GO term: P-body
Species: Caenorhabditis elegans
Database: Gene Ontology annotations
Description: A focus in the cytoplasm where mRNAs may become inactivated by decapping or some other mechanism. Protein and RNA localized to these foci are involved in mRNA degradation, nonsense-mediated mRNA decay (NMD), translational repression, and RNA-mediated gene silencing.
Identifier: GO:0000932
Synonyms: cytoplasmic mRNA processing body; P body
Parent terms: is a cytoplasmic ribonucleoprotein granule
Aspect: cellular component
Evidence codes: IBA biological aspect of ancestor; IDA direct assay; IEA electronic annotation

Genes annotated directly (16):
- ain-1 (ALG-1 INteracting protein): located in, IDA PMID:16109369; IDA PMID:25061667
- alg-1 (Protein argonaute-1): located in, IDA PMID:16109369; IEA
- car-1 (Protein LSM14 homolog car-1): is active in, IBA | located in, IDA PMID:16267265; IDA PMID:18515547; IDA PMID:24367695
- ccf-1 (CCR4-NOT transcription complex subunit 7): is active in, IBA | located in, IDA PMID:18692039
- cgh-1 (ATP-dependent RNA helicase cgh-1): is active in, IBA | located in, IDA PMID:16207815; IDA PMID:24367695
- dcap-1 (mRNA-decapping enzyme 1): is active in, IBA | located in, IDA PMID:16109369; IDA PMID:16267265; IDA PMID:18515547; IDA PMID:25061667
- dcap-2 (m7GpppN-mRNA hydrolase dcap-2): is active in, IBA | located in, IDA PMID:16109369; IDA PMID:16207815
- disl-2 (DIS3-like exonuclease 2): is active in, IBA | located in, IEA
- larp-1 (La-related protein 1): located in, IDA PMID:18515547; IEA
- lsm-1 (U6 snRNA-associated Sm-like protein LSm1): is active in, IBA | located in, IDA PMID:18692039; IEA
- lsm-3 (U6 snRNA-associated Sm-like protein LSm3): is active in, IBA | located in, IDA PMID:18692039
- nhl-2 (B box-type domain-containing protein): located in, IDA PMID:19269369
- ntl-3 (NOT2/NOT3/NOT5 C-terminal domain-containing protein;Not3 domain-containing protein): is active in, IBA | located in, IEA
- ntl-9 (CCR4-NOT transcription complex subunit 9): is active in, IBA | located in, IEA
- pab-1 (Polyadenylate-binding protein): located in, IDA PMID:18692039; IDA PMID:24367695
- patr-1 (Protein PAT1 homolog 1): is active in, IBA | located in, IDA PMID:18692039; IDA PMID:18695045; IEA

Genes annotated directly: located in, IEA (7):
alg-2 lin-41 panl-3 pid-4 pid-5 puf-5 rde-12

Genes annotated directly: is active in, IBA (8):
edc-4 edc-3 let-711 dcs-1 lsm-4 lsm-6 panl-2 ntl-2.2
